# innate immune response

Organism: Xenopus laevis
Source: Gene Ontology annotations
Aspect: biological process
Evidence codes: IDA direct assay; IEA electronic annotation; ISS sequence or structural similarity

Innate immune responses are defense responses mediated by germline encoded components that directly recognize components of potential pathogens.

Genes annotated directly (1):
- magainins.L (magainins L homeolog): acts upstream of or within, IDA PMID:35073323 | involved in, IDA PMID:35073323

Genes annotated directly: acts upstream of or within, IEA (29):
- bpi.4.L (bactericidal permeability increasing protein, gene 4 L homeolog)
- bpi.L (bactericidal permeability increasing protein (provisional) L homeolog)
- bpi5.L (bactericidal permeability increasing protein 5 L homeolog)
- irak1.S (interleukin 1 receptor associated kinase 1 S homeolog)
- irak4.L (interleukin 1 receptor associated kinase 4 L homeolog)
- MGC79670.L (MGC79670 protein L homeolog)
- mid1l2.L (E3 ubiquitin-protein ligase Midline-1-like L homeolog)
- pglyrp1.S (peptidoglycan recognition protein 1 S homeolog)
- pycard.L (PYD and CARD domain containing L homeolog)
- tlr1.L (toll-like receptor 1 L homeolog)
- tlr2.S (toll like receptor 2 S homeolog)
- tlr3.L (toll like receptor 3 L homeolog)
- tlr6.L (toll like receptor 6 L homeolog)
- traf3.L (TNF receptor associated factor 3 L homeolog)
- traf3.S (TNF receptor associated factor 3 S homeolog)
- trim14.S (tripartite motif containing 14 S homeolog)
- trim21.L (tripartite motif containing 21 L homeolog)
- trim25.L (tripartite motif containing 25 L homeolog)
- trim25.S (tripartite motif containing 25 S homeolog)
- trim39l.2.S (tripartite motif containing 39 like gene 2 S homeolog)
- trim39l.L (tripartite motif containing 39 like gene 1 L homeolog)
- trim47.L (tripartite motif containing 47 L homeolog)
- trim65.L (tripartite motif containing 65 L homeolog)
- trim8.L (tripartite motif containing 8 L homeolog)
- trim8.S (tripartite motif containing 8 S homeolog)
- XB5729975.S (novel C3HC4 type (RING finger) and B-box zinc finger protein with SPRY domain S homeolog)
- XB5762393.S (provisional ortholog of tripartite motif containing 25 S homeolog)
- XB5765006.S (provisional ortholog of tripartite motif containing 25 S homeolog)
- XB5772270.L (provisional ortholog of tripartite motif containing 25 L homeolog)

Genes annotated directly: acts upstream of or within, ISS (4):
cybc1.L, pld3.L, tbk1.L, tifa.S

Further genes annotated to more specific terms (10):
fcn1.L, stat4.L, dhx15.S, stat1.L, dapk1.L, colec11.L, fcn1.S, c3.L, dapk1.S, stat1.S

Identifier: GO:0045087
Synonyms: innate immunity; nonspecific immune response
Parent terms: is a immune response; is a defense response to symbiont
Child terms with annotated genes: complement activation, lectin pathway (4); complement activation, alternative pathway (1); response to type I interferon (3); response to type II interferon (5); antiviral innate immune response (1); complement activation, GZMK pathway (1)
